Organism: Candida albicans SC5314
Source: Candida Genome Database phenotype annotations

Genes whose perturbation gives this phenotype (6):
- PRA1 (Pra1p): null, homozygous diploid, classical genetics, shows normal neutrophil recruitment PMID:41315346
- ALS1 (adhesin factor ALS1): null, homozygous diploid, classical genetics, normal accumulation of EGFR complex in response to infection in oral epithelial cells PMID:34724825
- SAP1 (aspartyl protease SAP1): null, heterozygous diploid, classical genetics, wild-type level of IL-1beta, IL-8, GM-CSF, IFN-gamma, and TNF-alpha gene expression PMID:15845479
- ENO1 (phosphopyruvate hydratase): reduction of function, homozygous diploid, classical genetics PMID:33115324
- SAP3 (aspartyl protease SAP3): null, homozygous diploid, classical genetics, wild-type induction of IL-1beta, IL-8, GM-CSF, IFN-gamma, and TNF-alpha PMID:15845479
- ECE1 (candidalysin): null, homozygous diploid, classical genetics, normal accumulation of EGFR complex in response to infection in oral epithelial cells PMID:34724825

Phenotype: induction of host response: normal
The induction of host immune cell differentiation, cytokine secretion, cytokine transcriptional regulation or other related host responses to infection by or contact with a microbe.
